Set: Hemoglobin A, Glycosylated
Species: Homo sapiens
Database: Harmonizome dataset dbGAP Gene-Trait Associations
Description: disease cluster belonging to disease group hematological (Genetic Association Database)
Set type: trait
Association: gene-trait associations curated from genetic association studies
Measurement: genetic association by data aggregation from genome-wide association and other genetic association studies

Genes (128):
- TAS2R38 (taste 2 receptor member 38)
- HK1 (hexokinase 1)
- FN3KRP (fructosamine 3 kinase related protein)
- GCK (glucokinase)
- HFE (homeostatic iron regulator)
- ABCB11 (ATP binding cassette subfamily B member 11)
- TMPRSS6 (transmembrane serine protease 6)
- ANK1 (ankyrin 1)
- CDKAL1 (CDKAL1 threonylcarbamoyladenosine tRNA methylthiotransferase)
- SCRG1 (stimulator of chondrogenesis 1)
- G6PC2 (glucose-6-phosphatase catalytic subunit 2)
- SPTA1 (spectrin alpha, erythrocytic 1)
- ATP11AUN (ATP11A upstream neighbor lncRNA)
- PDE4DIP (phosphodiesterase 4D interacting protein)
- ADGRL2 (adhesion G protein-coupled receptor L2)
- SLC30A8 (solute carrier family 30 member 8)
- ALK (ALK receptor tyrosine kinase)
- SSBP1 (single stranded DNA binding protein 1)
- TCF7L2 (transcription factor 7 like 2)
- SLC4A4 (solute carrier family 4 member 4)
- TENT2 (terminal nucleotidyltransferase 2)
- MALRD1 (MAM and LDL receptor class A domain containing 1)
- GAS2 (growth arrest specific 2)
- BNC2 (basonuclin zinc finger protein 2)
- SEMA5A (semaphorin 5A)
- FGGY (FGGY carbohydrate kinase domain containing)
- TRIM16 (tripartite motif containing 16)
- GRID1 (glutamate ionotropic receptor delta type subunit 1)
- AQP4-AS1 (AQP4 antisense RNA 1)
- CASC15 (cancer susceptibility 15)
- RTTN (rotatin)
- AFF3 (ALF transcription elongation factor 3)
- USP25 (ubiquitin specific peptidase 25)
- FKBP6 (FKBP prolyl isomerase family member 6 (inactive))
- KIF1A (kinesin family member 1A)
- SPG7 (SPG7 matrix AAA peptidase subunit, paraplegin)
- SLC23A2 (solute carrier family 23 member 2)
- ERI3 (ERI1 exoribonuclease family member 3)
- TSPEAR (thrombospondin type laminin G domain and EAR repeats)
- RCL1 (RNA terminal phosphate cyclase like 1)
- GABRR3 (gamma-aminobutyric acid type A receptor subunit rho3)
- CRMP1 (collapsin response mediator protein 1)
- PSMF1 (proteasome inhibitor subunit 1)
- PPP4R1L (protein phosphatase 4 regulatory subunit 1 like (pseudogene))
- CPVL (carboxypeptidase vitellogenic like)
- HS3ST2 (heparan sulfate-glucosamine 3-sulfotransferase 2)
- PRR16 (proline rich 16)
- TRA (T cell receptor alpha locus)
- ZNF786 (zinc finger protein 786)
- NRG3 (neuregulin 3)
- ATP10A (ATPase phospholipid transporting 10A (putative))
- SLC6A5 (solute carrier family 6 member 5)
- PBX2 (PBX homeobox 2)
- RAB22A (RAB22A, member RAS oncogene family)
- COX5A (cytochrome c oxidase subunit 5A)
- EFNA5 (ephrin A5)
- SHF (Src homology 2 domain containing F)
- KCNIP4 (potassium voltage-gated channel interacting protein 4)
- ZEB1 (zinc finger E-box binding homeobox 1)
- PRDM16 (PR/SET domain 16)
- ACSF3 (acyl-CoA synthetase family member 3)
- SH3RF2 (SH3 domain containing ring finger 2)
- MLKL (mixed lineage kinase domain like pseudokinase)
- LRRC74A (leucine rich repeat containing 74A)
- RNF17 (ring finger protein 17)
- WLS (Wnt ligand secretion mediator)
- DCP1B (decapping mRNA 1B)
- SPATA13 (spermatogenesis associated 13)
- DSCAM (DS cell adhesion molecule)
- RAB31 (RAB31, member RAS oncogene family)
- KATNAL1 (katanin catalytic subunit A1 like 1)
- QTGAL (queuosine-tRNA galactosyltransferase)
- VPS13A (vacuolar protein sorting 13 homolog A)
- DUOX1 (dual oxidase 1)
- WWOX (WW domain containing oxidoreductase)
- PIK3C3 (phosphatidylinositol 3-kinase catalytic subunit type 3)
- CCDC7 (coiled-coil domain containing 7)
- HNRNPC (heterogeneous nuclear ribonucleoprotein C)
- PLPP3 (phospholipid phosphatase 3)
- CHL1 (cell adhesion molecule L1 like)
- LAMC3 (laminin subunit gamma 3)
- SALL3 (spalt like transcription factor 3)
- SERPINF2 (serpin family F member 2)
- ARAP2 (ArfGAP with RhoGAP domain, ankyrin repeat and PH domain 2)
- MGAT5B (alpha-1,6-mannosylglycoprotein 6-beta-N-acetylglucosaminyltransferase B)
- ESR2 (estrogen receptor 2)
- GALNT17 (polypeptide N-acetylgalactosaminyltransferase 17)
- TRAF5 (TNF receptor associated factor 5)
- CDH12 (cadherin 12)
- OLFM1 (olfactomedin 1)
- TEKT5 (tektin 5)
- DPP6 (dipeptidyl peptidase like 6)
- VAT1L (vesicle amine transport 1 like)
- SORCS3 (sortilin related VPS10 domain containing receptor 3)
- NRXN3 (neurexin 3)
- COL11A1 (collagen type XI alpha 1 chain)
- SYNE2 (spectrin repeat containing nuclear envelope protein 2)
- ERG (ETS transcription factor ERG)
- RNPS1 (RNA binding protein with serine rich domain 1)
- SQSTM1 (sequestosome 1)
- NTSR1 (neurotensin receptor 1)
- ENKUR (enkurin, TRPC channel interacting protein)
- SELL (selectin L)
- NPAS3 (neuronal PAS domain protein 3)
- NLRP13 (NLR family pyrin domain containing 13)
- ALAD (aminolevulinate dehydratase)
- ABCC6 (ATP binding cassette subfamily C member 6)
- SMC1B (structural maintenance of chromosomes 1B)
- ITGA1 (integrin subunit alpha 1)
- COL6A4P2 (collagen type VI alpha 4 pseudogene 2)
- RIBC2 (RIB43A domain with coiled-coils 2)
- TMEM161A (transmembrane protein 161A)
- LRP1B (LDL receptor related protein 1B)
- RASAL1 (RAS protein activator like 1)
- PVT1 (Pvt1 oncogene)
- ETV6 (ETS variant transcription factor 6)
- CD22 (CD22 molecule)
- LRRC32 (leucine rich repeat containing 32)
- STAP1 (signal transducing adaptor family member 1)
- C1orf162 (chromosome 1 open reading frame 162)
- MAP2K4 (mitogen-activated protein kinase kinase 4)
- WDR77 (WD repeat domain 77)
- ATP5PB (ATP synthase peripheral stalk-membrane subunit b)
- DPP10 (dipeptidyl peptidase like 10)
- EXOSC2 (exosome component 2)
- CD44 (CD44 molecule (IN blood group))
- SHISA6 (shisa family member 6)
- IQSEC1 (IQ motif and Sec7 domain ArfGEF 1)
